Organism: Schizosaccharomyces pombe
Source: PomBase single-locus phenotype annotations

Genes whose perturbation gives this phenotype (2):
- mto2 (gamma tubulin complex linker Mto2): mto2delta (deletion, cell growth assay) PMID:15800064
- rsp1 (random septum position protein, DNAJ domain protein Rsp1): rsp1+ (wild_type, Overexpression, microscopy) PMID:15068790

Phenotype: abolished eMTOC assembly
A cell phenotype observed in the vegetative growth phase of the life cycle in which equatorial microtubule organizing center (eMTOC) assembly does not occur. eMTOC assembly is the aggregation, arrangement and bonding together of a set of components to form an equatorial microtubule organizing center.
Identifier: FYPO:0004624
Synonyms: abolished eMTOC assembly during vegetative growth; abolished eMTOC formation; abolished equatorial microtubule organizing center assembly; abolished equatorial microtubule organizing center formation; eMTOC abolished
Parent terms: is a abnormal eMTOC assembly
